# condensed chromosome

Organism: Xenopus tropicalis
Source: Gene Ontology annotations
Aspect: cellular component
Evidence codes: IBA biological aspect of ancestor; IEA electronic annotation

A highly compacted molecule of DNA and associated proteins resulting in a cytologically distinct structure.

Genes annotated directly (2):
- ncapg (non-SMC condensin I complex subunit G): located in, IEA | is active in, IBA
- nek2 (NIMA related kinase 2): located in, IEA

Genes annotated directly: is active in, IBA (5):
- banf2 (BANF family member 2)
- cdca2 (cell division cycle associated 2)
- mki67 (marker of proliferation Ki-67)
- banf1 (barrier to autointegration nuclear assembly factor 1)
- fancd2 (FA complementation group D2)

Further genes annotated to more specific terms (91):
- anapc16 (anaphase promoting complex subunit 16)
- aurka (aurora kinase A)
- aurkb (aurora kinase B)
- birc5 (baculoviral IAP repeat containing 5)
- birc5l (baculoviral IAP repeat-containing 5 like)
- bub1 (BUB1 mitotic checkpoint serine/threonine kinase)
- bub1b (BUB1B, mitotic checkpoint serine/threonine kinase)
- bub3 (BUB3 mitotic checkpoint protein)
- ccnb1ip1 (cyclin B1 interacting protein 1, E3 ubiquitin protein ligase)
- cenpc (centromere protein C)
- cenpe (centromere protein E)
- cenph (centromere protein H)
- cenphl (centromere protein H like)
- cenpi (centromere protein I)
- cenpo (centromere protein O)
- cenpt (centromere protein T)
- cenpw (centromere protein W)
- ckap5 (cytoskeleton associated protein 5)
- clasp1 (cytoplasmic linker associated protein 1)
- dctn1 (dynactin subunit 1)
- dmc1 (DNA meiotic recombinase 1)
- dsn1 (DSN1 homolog, MIS12 kinetochore complex component)
- gpatch11 (G-patch domain containing 11)
- hormad1 (HORMA domain containing 1)
- hus1 (HUS1 checkpoint clamp component)
- iho1 (interactor of HORMAD1 1)
- incenp (inner centromere protein)
- kash5 (KASH domain containing 5)
- knstrn (kinetochore localized astrin (SPAG5) binding protein)
- kntc1 (kinetochore associated 1)
- LOC100495796 (structural maintenance of chromosomes 6)
- lrwd1 (leucine-rich repeats and WD repeat domain containing 1)
- mad1l1 (mitotic arrest deficient 1 like 1)
- mad2l1 (mitotic arrest deficient 2 like 1)
- meaf6 (MYST/Esa1-associated factor 6)
- mei4 (meiosis-specific 4 homolog (S. cerevisiae))
- meikin (meiotic kinetochore factor)
- mis12 (MIS12 kinetochore complex component)
- mtbp (MDM2 binding protein)
- ncapd2 (non-SMC condensin I complex subunit D2)
- ncapd3 (non-SMC condensin II complex subunit D3)
- ndc80 (NDC80 kinetochore complex component)
- nde1 (nudE neurodevelopment protein 1)
- ndel1 (nudE neurodevelopment protein 1 like 1)
- nsl1 (NSL1, MIS12 kinetochore complex component)
- nsmce1 (NSE1 homolog, SMC5-SMC6 complex component)
- nsmce2 (NSE2 (MMS21) homolog, SMC5-SMC6 complex SUMO ligase)
- nsmce4a (NSE4 homolog A, SMC5-SMC6 complex component)
- nuf2 (NDC80 kinetochore complex component NUF2)
- pafah1b1 (platelet activating factor acetylhydrolase 1b regulatory subunit 1)
- plk1 (polo like kinase 1)
- plk2 (polo-like kinase 2)
- plk3 (polo-like kinase 3)
- plk5 (polo like kinase 5 (inactive))
- pmf1 (polyamine-modulated factor 1)
- psmc3ip (PSMC3 interacting protein)
- rad1 (RAD1 checkpoint DNA exonuclease)
- rad50 (RAD50 homolog, double strand break repair protein)
- rad51 (RAD51 recombinase)
- rad9a (RAD9 checkpoint clamp component A)
- rad9b (RAD9 checkpoint clamp component B)
- rnf212 (ring finger protein 212)
- rnf212b (ring finger protein 212B)
- seh1l (SEH1 like nucleoporin)
- sgo1 (shugoshin 1)
- sgo2 (shugoshin 2)
- shoc1 (shortage in chiasmata 1)
- six6os1 (six6 opposite strand transcript 1)
- ska1 (spindle and kinetochore associated complex subunit 1)
- ska2 (spindle and kinetochore associated complex subunit 2)
- ska3 (spindle and kinetochore associated complex subunit 3)
- smc5 (structural maintenance of chromosomes 5)
- smc6 (structural maintenance of chromosomes 6, gene 1)
- smc6.2 (structural maintenance of chromosomes protein 6 gene 2)
- spc24 (SPC24, NDC80 kinetochore complex component)
- spc25 (SPC25, NDC80 kinetochore complex component)
- spdl1 (spindle apparatus coiled-coil protein 1)
- spout1 (SPOUT domain containing methyltransferase 1)
- syce1 (synaptonemal complex central element protein 1)
- syce2 (synaptonemal complex central element protein 2)
- sycp1 (synaptonemal complex protein 1)
- sycp2 (synaptonemal complex protein 2)
- sycp2l (synaptonemal complex protein 2 like)
- sycp3 (synaptonemal complex protein 3)
- tex11 (testis expressed 11)
- tex14 (testis expressed 14, intercellular bridge forming factor)
- TGas113e22.1
- ttk (TTK protein kinase)
- znf207 (zinc finger protein 207)
- zw10 (zw10 kinetochore protein)
- zwilch (zwilch kinetochore protein)

Identifier: GO:0000793
Parent terms: is a chromosome
Child terms with annotated genes: condensed chromosome, centromeric region (62); condensed nuclear chromosome (24); Smc5-Smc6 complex (7)
